Organism: Homo sapiens
Source: DisGeNET, all sources
Class: Disease or Syndrome

Score 0.3 or more (7):
INS KCNJ11 GCK ABCC8 PDX1 STAT3 HNF1B

Score 0.1 to 0.3 (1):
- INS-IGF2 (INS-IGF2 readthrough)

Score below 0.1, mostly text-mined (12):
EIF2AK3, HNF4A, TNDM, MNX1, MAFD2, NEUROD1, SLC2A2, HNF1A, SLC19A2, FOXP3, IER3IP1, PTF1A

Disease: DIABETES MELLITUS, PERMANENT NEONATAL
UMLS: C1833104
